Organism: Homo sapiens
Source: Enrichr library DisGeNET
Set type: genes associated with a disease
Resource: https://www.disgenet.org

Genes (26):
AKT1, BCL2, CCND1, CD19, CD79A, CDKN1B, CDKN2B, CIB1, CLEC4D, EIF4E, FH, GABPA, HIF1A, HSPA4, IFNA2, IL10, KIT, LDHA, LTA, MME, NFE2L2, PAX5, ROS1, SDHB, TNF,
TP53

Set: Hereditary Leiomyomatosis and Renal Cell Cancer
